# GOBP_NEGATIVE_REGULATION_OF_PROTEIN_MODIFICATION_PROCESS

Organism: Homo sapiens
Source: MSigDB 2026.2.Hs, GO biological process

negative regulation of protein modification process

Members (190):
DUSP7, RGS14, P3H1, MAD2L2, LYN, CDYL, TRIM21, MAD2L1, SFRP1, N4BP1, IL2RG, ERRFI1, HSPA1B, PTPN13, PTPN2, LATS2, TRIM44, SENP2, DTX3L, DBNDD2, PARD3, BEX4, MAGEA2, INCA1, SNX6,
PTPN1, ZC3H12A, PPM1E, CAMLG, PRMT3, MARCHF6-DT, IVNS1ABP, CAV1, LATS1, CACTIN, GSKIP, DNAJA1, PKIA, GTPBP4, SPRY2, ADGRB1, PTPN22, DCUN1D3, HHATL, CEP78, U2AF2, TARDBP, CRTAP, TAF7, CADM4,
KLHL31, USP44, FXYD1, PPP1R15B, PLAA, NIBAN1, CNKSR3, ADARB1, CD300A, SRCIN1, RPS3, PRKCE, SFRP2, CDKN1A, CRY1, CEP63, PARP10, IL7, MAGEA2B, MAPK8IP1, ZBED3, PTK6, PPIA, CHMP6, DEPTOR,
UBXN1, GNL3L, PER2, MIR138-1, SIRT2, VPS28, SIRT1, DEFB114, STK38, WNK1, TSPO, SH3RF2, TTC36, THY1, KLHL40, BEX2, PDCD4, AKT1S1, SAMSN1, SPOPL, FSCB, MARCHF7, CTNNB1, SFN, FLCN,
RELA, NPPA, PINX1, CDKN2A, CDK1, ADIPOQ, IGFBP3, BEX3, ITGB1BP1, DNAJB2, SIRT7, IBTK, PRR5L, ABL1, SLIT2, TFAP4, NOLC1, CDK5RAP3, YWHAG, KLF15, GPS2, PAQR3, SQSTM1, DNAJC3, PARP14,
TPPP, PTPRC, RTRAF, BAG2, BEX1, HSPA1A, FBLN1, ZFYVE28, ISG15, GPRC5A, MINAR1, SOCS4, NXN, TAF1, APC, AKT1, COPS9, C9orf72, INSM1, IFT54, CDK5RAP1, BAG5, MIR101-1, SVBP, STK33,
CAPN3, NLRP2B, HDAC8, GADD45A, CEACAM1, DMTN, AGT, ATG14, FRY, CORO1C, RASSF2, TSG101, PRKDC, CEP85, SOCS5, PARK7, FKBP8, PRKCG, PTEN, PTPRJ, ACP4, AIDA, HIPK3, MYCNOS, PIBF1,
CIB1, USP4, OGT, TNFAIP3, ZGPAT, CEP43, UFL1, RB1, TARBP2, IL7R, PYCARD, CHP1, FBXO5, PIAS3, VPS25

Exact source: GO:0031400
